Organism: Rattus norvegicus
Source: DrugCentral

Targets (10):
- Htr6 (5-hydroxytryptamine receptor 6): agonist; pKi 6.8; gpcr
- Drd1 (dopamine receptor D1): pKi 9.1; gpcr
- Htr2c (5-hydroxytryptamine receptor 2C): pIC50 7.59; gpcr
- Slc6a4 (solute carrier family 6 member 4): pKi 5.97; transporter
- Htr7 (5-hydroxytryptamine receptor 7): agonist; pKi 7.8; gpcr
- Htr1a (5-hydroxytryptamine receptor 1A): pKi 9.4; gpcr
- Drd4 (dopamine receptor D4): antagonist; pKi 7.3; gpcr
- Drd3 (dopamine receptor D3): pIC50 7.42; gpcr
- Drd2 (dopamine receptor D2): pKi 9.1; gpcr
- Htr2a (5-hydroxytryptamine receptor 2A): pKi 8.15; gpcr

Compound: aripiprazole
